anandamide 11,12 epoxidase activity
Sus scrofa, Gene Ontology annotations

Catalysis of the reaction: N-(5Z,8Z,11Z,14Z-eicosatetraenoyl)-ethanolamine + O2 + reduced [NADPH--hemoprotein reductase] = H+ + H2O + N-(11,12-epoxy-5Z,8Z,14Z-eicosatrienoyl)-ethanolamine + oxidized [NADPH--hemoprotein reductase].

Identifier: GO:0062188
Parent terms: is a anandamide epoxidase activity
Aspect: molecular function
Evidence codes: IEA electronic annotation

Genes annotated directly (1):
- CYP2D6 (cytochrome P450 family 2 subfamily D member 6): enables, IEA
